# Precursor Cells T-Lymphoid

Organism: Homo sapiens
Source: miEAA, miRWalk Organs mature

microRNAs (1):
- hsa-miR-222-3p
